actin-based cell projection
Homo sapiens, Harmonizome dataset GO Cellular Component Annotations 2025

Link: http://amigo.geneontology.org/amigo/term/GO:0098858
Set type: cellular component
Association: gene-cellular component associations from curated gene annotations
Measurement: association by literature curation

Genes (89):
- MYO1A (myosin IA)
- TENM2 (teneurin transmembrane protein 2)
- CD302 (CD302 molecule)
- TOX4 (TOX high mobility group box family member 4)
- ANGPT1 (angiopoietin 1)
- VCAM1 (vascular cell adhesion molecule 1)
- CDHR2 (cadherin related family member 2)
- ERMN (ermin)
- SHTN1 (shootin 1)
- MYO10 (myosin X)
- MYO7A (myosin VIIA)
- WWOX (WW domain containing oxidoreductase)
- ACTG2 (actin gamma 2, smooth muscle)
- FGF13 (fibroblast growth factor 13)
- MYO1G (myosin IG)
- MTM1 (myotubularin 1)
- MYO1H (myosin IH)
- TRPV4 (transient receptor potential cation channel subfamily V member 4)
- CLIC4 (CLIC family member 4)
- PPP1R9B (protein phosphatase 1 regulatory subunit 9B)
- TUBB3 (tubulin beta 3 class III)
- ABI3 (ABI family member 3)
- FYCO1 (FYVE and coiled-coil domain autophagy adaptor 1)
- JAM3 (junctional adhesion molecule 3)
- TEK (TEK receptor tyrosine kinase)
- DAG1 (dystroglycan 1)
- ACTA2 (actin alpha 2, smooth muscle)
- ITGB1 (integrin subunit beta 1)
- PODXL (podocalyxin like)
- MYO1B (myosin IB)
- ANKS4B (ankyrin repeat and sterile alpha motif domain containing 4B)
- TM4SF19 (transmembrane 4 L six family member 19)
- IQGAP2 (IQ motif containing GTPase activating protein 2)
- PDPN (podoplanin)
- RAPGEF3 (Rap guanine nucleotide exchange factor 3)
- SPEF1 (sperm flagellar and cilia associated 1)
- TGFB1 (transforming growth factor beta 1)
- CBLIF (cobalamin binding intrinsic factor)
- NHERF1 (NHERF family PDZ scaffold protein 1)
- ICAM2 (intercellular adhesion molecule 2)
- ENPP7 (ectonucleotide pyrophosphatase/phosphodiesterase 7)
- GPM6A (glycoprotein M6A)
- ACTA1 (actin alpha 1, skeletal muscle)
- USH1C (USH1 protein network component harmonin)
- TWF1 (twinfilin actin binding protein 1)
- MYO15A (myosin XVA)
- GRXCR2 (glutaredoxin and cysteine rich domain containing 2)
- ATP6V1B1 (ATPase H+ transporting V1 subunit B1)
- AOC3 (amine oxidase copper containing 3)
- VIL1 (villin 1)
- SCIMP (SLP adaptor and CSK interacting membrane protein)
- MYO1E (myosin IE)
- ABI2 (abl interactor 2)
- MSN (moesin)
- ESPN (espin)
- MYO1D (myosin ID)
- CALML4 (calmodulin like 4)
- EZR (ezrin)
- TBC1D10A (TBC1 domain family member 10A)
- CD44 (CD44 molecule (IN blood group))
- CLRN1 (clarin 1)
- CDHR5 (cadherin related family member 5)
- MYO1F (myosin IF)
- PALM (paralemmin)
- PROM1 (prominin 1)
- KITLG (KIT ligand)
- FSCN3 (fascin actin-bundling protein 3)
- LRRK2 (leucine rich repeat kinase 2)
- DMD (dystrophin)
- CDC42 (cell division cycle 42)
- PROM2 (prominin 2)
- CXADR (CXADR cell adhesion molecule)
- NF2 (NF2, moesin-ezrin-radixin like (MERLIN) tumor suppressor)
- RIPOR2 (RHO family interacting cell polarization regulator 2)
- RDX (radixin)
- FSCN1 (fascin actin-bundling protein 1)
- UNC5C (unc-5 netrin receptor C)
- TWF2 (twinfilin actin binding protein 2)
- MYO3A (myosin IIIA)
- SPATA13 (spermatogenesis associated 13)
- UTRN (utrophin)
- ACTN2 (actinin alpha 2)
- STARD10 (StAR related lipid transfer domain containing 10)
- TPRN (taperin)
- ACTC1 (actin alpha cardiac muscle 1)
- ABI1 (abl interactor 1)
- PDGFA (platelet derived growth factor subunit A)
- MYO7B (myosin VIIB)
- HYAL2 (hyaluronidase 2)
